Rad17 RFC-like complex
Xenopus laevis, Gene Ontology annotations

A pentameric protein complex related to replication factor C, which loads a trimeric complex of checkpoint proteins (known as the checkpoint clamp or 9-1-1 complex) onto DNA at damage sites; functions in DNA damage cell cycle checkpoints. In Schizosaccharomyces pombe the subunits are known as Rad17, Rfc2, Rfc3, Rfc4, and Rfc5, while in Saccharomyces cerevisiae the subunits are known as Rad24p, Rfc2p, Rfc3p, Rfc4p, and Rfc5p.

Identifier: GO:0031389
Synonyms: Rad17-RFC; Rad17-RLC; Rad24p RFC-like complex; RFC (Rad17)
Parent terms: is a protein-containing complex; part of chromosome
Aspect: cellular component
Evidence codes: IEA electronic annotation

Genes annotated directly (1):
- rad17.L (RAD17 checkpoint clamp loader component L homeolog): part of, IEA
